Organism: Homo sapiens
Source: Enrichr
Each entry lists genes annotated to a Gene Ontology biological process.

## Negative Regulation of Stress-Activated MAPK Cascade (GO:0032873)
Genes: FOXM1, FOXO1, GSTP1, IGBP1, MYC, PPIA, QARS1

## Negative Regulation of Stress-Activated Protein Kinase Signaling Cascade (GO:0070303)
Genes: FOXM1, FOXO1, GSTP1, IGBP1, MAP3K20, MYC, PPIA, QARS1

## Negative Regulation of Striated Muscle Contraction (GO:0045988)
Genes: ADRB3, ATP2A1, GRK2, PIK3CG, ZC3H12A

## Negative Regulation of Synapse Assembly (GO:0051964)
Genes: CBLN1, CLSTN3, PTPN13, ROBO2, SLIT1, TLR2

## Negative Regulation of Synapse Organization (GO:1905809)
Genes: APOE, ARHGEF15, NEUROD2, ROBO2, SLIT1, TLR2

## Negative Regulation of Synaptic Transmission, GABAergic (GO:0032229)
Genes: GABRA4, GABRB1, GABRB2, GABRB3, GABRG2, STXBP1

## Negative Regulation of Telomere Capping (GO:1904354)
Genes: ATM, ERCC1, ERCC4, NBN, RAD50, SMG6, TERF2

## Negative Regulation of Toll-Like Receptor 2 Signaling Pathway (GO:0034136)
Genes: ACOD1, LYN, MFHAS1, TLR6, TNFAIP3, TREM2

## Negative Regulation of Toll-Like Receptor 9 Signaling Pathway (GO:0034164)
Genes: GRAMD4, LILRA4, PLD3, PPT1, PTPRS, RAB7B

## Negative Regulation of Transcription by RNA Polymerase I (GO:0016479)
Genes: ACTR6, CREBBP, DDX21, FLNA, MACROH2A1, MACROH2A2, MAF1, NOP53

## Negative Regulation of Transforming Growth Factor Beta1 Production (GO:0032911)
Genes: FURIN, GATA6, LAPTM4B, TSKU, TYROBP

## Negative Regulation of Translation in Response to Stress (GO:0032055)
Genes: ANG, DNAJC3, MAP3K20, RBM4, SESN2

## Negative Regulation of Triglyceride Catabolic Process (GO:0010897)
Genes: APOC1, APOC3, GPLD1, PLIN5, SORL1

## Negative Regulation of Trophoblast Cell Migration (GO:1901164)
Genes: ACVR1C, ARHGDIB, CALR, GJA1, NODAL, TIMP1

## Negative Regulation of Type 2 Immune Response (GO:0002829)
Genes: ANXA1, CCR2, IFNA2, IFNB1, IFNL1, IL27RA, SOCS5, TBX21

## Negative Regulation of Type II Interferon-Mediated Signaling Pathway (GO:0060336)
Genes: ARG1, DNAJA3, NR1H2, NR1H3, OTOP1, PARP14, PPARG, PTPN2

## Negative Regulation of Tyrosine Phosphorylation of STAT Protein (GO:0042532)
Genes: IL2RG, IL7, IL7R, PARP14, PIBF1, PTPN2

## Negative Regulation of Ubiquitin-Protein Transferase Activity (GO:0051444)
Genes: ABL1, DTX3L, FBXO5, MAD2L1, MAD2L2, USP44

## Negative Regulation of Vascular Associated Smooth Muscle Cell Migration (GO:1904753)
Genes: ADIPOQ, BMP4, MEF2C, PRKG1, TPM1

## Negative Regulation of Vascular Endothelial Cell Proliferation (GO:1905563)
Genes: CCL2, COL4A3, FLT1, MEF2C, PPARG

## Negative Regulation of Vasoconstriction (GO:0045906)
Genes: ADM, BMPR2, DOCK4, DOCK5, ITGA4, ITGA9, ITGB1, SVEP1

## Negative Regulation of Very-Low-Density Lipoprotein Particle Remodeling (GO:0010903)
Genes: ANGPTL3, ANGPTL4, APOA1, APOA2, APOC3, NR1H4

## Negative Regulation of Viral Life Cycle (GO:1903901)
Genes: ARK2N, BST2, CSNK2B, IL32, PPIA, TRIM15

## Negative Regulation of Vitamin Metabolic Process (GO:0046137)
Genes: AKR1C3, GFI1, NFKB1, PRMT3, SNAI1, SNAI2

## Negative Regulation of Voltage-Gated Calcium Channel Activity (GO:1901386)
Genes: CACNA1F, CALM1, CALM3, CBARP, CRHR1, FMR1, GPR35

## Negative Regulation of Voltage-Gated Potassium Channel Activity (GO:1903817)
Genes: ADAM23, ANK3, KCNE1, KCNE2, KCNE3, KCNQ1, KCNRG, LGI1

## Negative Regulation of Wound Healing, Spreading of Epidermal Cells (GO:1903690)
Genes: CLASP1, CLASP2, FIGNL2, PHLDB2, PTEN

## Nephric Duct Development (GO:0072176)
Genes: GATA3, LHX1, PKD1, PKD2, WNT11

## Nephric Duct Morphogenesis (GO:0072178)
Genes: BMP4, GATA3, GPC3, LHX1, OSR1, PAX2

## Nephron Tubule Development (GO:0072080)
Genes: AQP11, HNF1B, MEF2C, MTSS1, OSR1, PAX8, TFAP2B

## Nephron Tubule Formation (GO:0072079)
Genes: PAX2, PAX8, SIX1, SOX8, SOX9

## Neural Crest Cell Migration Involved in Autonomic Nervous System Development (GO:1901166)
Genes: FN1, GDNF, NRP1, PHOX2B, SEMA3A

## Neuroblast Proliferation (GO:0007405)
Genes: ARTN, EML1, PAFAH1B1, PLXNB2, RACGAP1, SHH

## Neuroendocrine Cell Differentiation (GO:0061101)
Genes: ARX, BCCIP, BMP2, INSM1, WNT11

## Neuron Projection Arborization (GO:0140058)
Genes: CHRNA7, LRP2, NLGN1, PHACTR1, PTN, ROCK1, SSNA1, ZNF365

## Neuron-neuron Synaptic Transmission (GO:0007270)
Genes: DLGAP2, DRD2, KIF1B, PNOC, PTEN

## Establishment of Lymphocyte Polarity (GO:0001767)
Genes: CCL19, CCL21, CCR7, CRTAM, SCRIB, SNX27

## Neurotrophin TRK Receptor Signaling Pathway (GO:0048011)
Genes: BCAR1, CASP3, DDIT4, DOCK3, HAP1, NTRK1, ZFYVE27

## Neutral Lipid Catabolic Process (GO:0046461)
Genes: ABHD12, ABHD2, ABHD6, LYPLA2, MGLL

## Neutrophil Degranulation (GO:0043312)
Genes: ANXA3, STXBP2, STXBP3, VAMP2, VAMP7, VAMP8


Collection: GO Biological Process 2026
